ZNF547
Homo sapiens, Harmonizome dataset JASPAR Predicted Human Transcription Factor Targets 2025

Link: https://ncbi.nlm.nih.gov/gene/284306
Set type: transcription factor
Association: target gene-transcription factor associations predicted using known transcription factor binding site motifs
Measurement: association by computational motif search

Genes (2500):
KCNN3 ATXN2 DACH1 POLGARF H3C7 STC1 NRG2 ORC4 H2BC4 PHLDA1 H4C15 NEXMIF NAP1L3 FAM133A H2AC11 DNM1 NPPB CAPN6 IRS1 P2RY8 TMEM229A SLC7A11 HSPA4L ZP4 SLC47A1
TRHR KRTAP4-3 SACS CDKL5 KRTAP4-4 ALPP FBXO11 SPINT4 GLG1 RBM39 YIPF2 RUBCN IRGM ANKRD55 ACSL5 PCNX4 GDPD2 ASDURF SCAF1 NPRL2 KRTAP4-5 KSR2 KRTAP4-12 LINC02762 LYZL4
CDH18 CC2D2A CXXC1 CARD16 NUDT13 TMEM130 RRAD GTPBP8 KRTAP4-6 SLC17A3 SLC38A1 PIGU PDE1A MIURF DEFB129 P2RY2 SLC36A3 KNG1 ITGBL1 AKR1C1 ARHGAP11A KLRF2 EHD3 PRM2 TNFAIP6
NDST4 DDX19B VPS36 SNAP25 IRF2BP2 STON1-GTF2A1L PDZD2 CD207 MYOT CHGA PDHX TMSB4X CLEC3A ANKRD13A SCPEP1 FMO4 RRAS REELD1 DUT-AS1 PLXDC1 ACCSL ERICH3 MCFD2 OSBPL8 CCDC192
PCDH10 AGAP3 WNT16 MCC POLR1A RPRD2 CYB561D2 IER5L ETNK1 ZFAND6 MYG1 BACH2 H2AC4 KRTAP4-2 TARP USP54 TLE1 SH3KBP1 ZBTB2 IL1R1 KCNMB3 BPGM ALG10B MYBPC1 ERGIC1
SLC5A10 HGFAC SERPINA2 CCDC198 POTEB3 RIMBP3C RIMBP3 FGF23 ANKRD17 KRTAP11-1 SHISA4 SPATA45 LGALS3 SPRR2E NPPC TAF11L7 OPALIN OBSCN TRIM49 TDRD5 ACOX2 NCAM2 H2BN1 ORMDL1 THOC3
CDH9 FBXL15 TMEM11 CD163 ZBTB1 TMPRSS11A SPAG11A VEGFD THEM5 DIS3L LRWD1 MYOM2 MBD4 RNF215 MKRN3 NPR2 TAAR5 DDR1 DMD ARHGAP18 RHOXF1 TRIP4 PCLAF FSHB TRIM64C
IL33 WBP1 CAPN14 IFFO1 GNRH2 GP2 PCDHA7 BPNT1 ANKRD2 NUBP2 ASB4 MRPS35 HERPUD1 MGAT4C CFAP107 IL17RB ASB7 RB1 TSACC PLCH2 MAP1B IL16 NREP AREG CCNDBP1
OPCML GC LAMP5 ZNF860 CCDC106 HTR1F PDCD11 ATP5MK SERPINB10 KRTAP10-12 CNOT6 CCDC85B KRT34 CAMK2B AARS1 PGAP1 RNASE1 FBF1 BCO2 RGL4 SOD3 TBC1D3K TBC1D3E MUC21 RAPGEFL1
NSG1 OR13F1 SCAP SLC39A10 MED17 KRTAP6-2 ARB2A NAP1L5 SLC31A2 OR2M3 NSRP1 GNG2 DOHH IFI6 PPP1R2 CRH TTK EEF1B2 HRCT1 PRSS37 RNASE10 RELCH GNAT2 ZCCHC4 KCTD6
NAGLU TMEM89 IFT54 EPDR1 RNF103-CHMP3 KRTAP5-7 KRTAP20-2 ZNF705D ABHD2 PTER RTP1 GOLGA6L22 GOLGA6L25 PTRH2 IQCF2 FGA OR7A5 WBP2NL IRS2 THAP2 CTXN3 TM4SF4 EIF4H MMACHC CCDC163
SCYGR5 SPON2 MFAP3L DYNLT5 KRTAP4-11 BTNL9 CRLF3 THSD8 ZBTB47 CHAMP1 VXN SIGLEC7 SRP54 DNAI3 C1RL CABS1 SPAAR ZNF699 VDAC2 KMT2E HOOK3 PVALB XAGE1A EME1 MRPL41
MAML3 MAG SPIC NT5C1B-RDH14 FAM120C DNAJC25-GNG10 SLC24A4 MIOS GALNT15 EMB INSIG1 WDR31 TSBP1 SNCG RNF224 CYP4A22 TIAM2 SRSF11 ACP4 C1D ZBED2 IMPA1 DCLRE1B MAP2K5 PIP4P2
RESP18 TBX21 LNX1 KRT14 COBLL1 GABARAP PBXIP1 GCSH NPVF H2BC3 VWC2L HSPA13 ADCK1 RBL2 BIVM-ERCC5 BIVM HEXIM2 POGLUT2 OR5H2 DYRK1B ENPEP NRN1L RASSF3 IFNB1 CD5L
PSMD12 DUSP13B SIGLEC9 MRPS34 LINGO4 ACKR4 TSC22D4 STRIP1 GARIN2 MAP6 SEMA4C SF3B3 COG4 SPRR2D OR7D2 FPGT-TNNI3K ARMC8 SLC68A1 HBS1L STARD7 MYZAP SMIM19 LCE2D URI1 CD300LG
NCF2 KIAA1210 OR2A2 LGALS14 DYTN SEC16B FSD2 GMPS NPY4R2 SLC4A4 MYL5 VAMP7 NAXE ASMT USP48 POLR2J3 PRKD2 LAMTOR1 PLD6 ZIK1 RPTN PCGF1 FUBP3 TAS2R10 TGM3
ADH7 TM4SF19 AKAP12 GNGT2 CCDC166 XYLT2 CADPS ABI3 ATP13A3 P2RY14 KRTAP10-8 IKBKG RNF19A EXOSC9 STIM1 ANKRD42-DT LRRC61 POU4F1 KCNAB1 GADD45GIP1 RAET1G NUDC WAS GPATCH3 OR2B11
PF4V1 SHOX MSS51 RIMBP2 CEBPZ FAM25G TBC1D3G TLCD4 MAGED1 KLRB1 SH2D1B OR5L2 MICAL2 PFKM FER1L6 RND3 PCDHGA6 OSBPL9 KRT76 MDFI RND1 CHRFAM7A OR56B4 ALDH1A2 CD1E
IRS4 VIPR1 CEP15 DDX18 CADM3 SLC25A46 HCFC1 MOGAT3 KBTBD13 PFDN1 LGALS9C SP8 CX3CR1 CYP2C19 FAM236C APELA H3C13 FUCA2 VN1R1 CES2 CIAO2B UTP23 PMS1 GLYATL1 OR10W1
OTX2 POTEM FBXO40 PARP15 PCDHB1 DUSP12 RASL12 ELOF1 ZNF23 PMPCB ORMDL2 ZNF727 PIPOX TEX50 STX2 GUCY1A1 NLRP8 LY86 SNURF ZNF404 PDE6D NRF1 FAM229B LINGO2 PCDHA6
RNF138 BMP4 ACTRT1 TTLL1 EPCIP LCA5 PDE11A DMRT3 TRIM49B ZZZ3 TRIM49C CCDC191 STEAP4 SLCO1B3 TEX22 HERPUD2 UGGT2 ZNF3 IFNK DNAJB11 SH2D2A GRM3 CHCHD3 BEST3 PM20D2
OR4K14 LRRC39 ARMCX5 SLC51B ENO4 RBM46 CD86 WFDC8 GPR34 LTA MATN1 CNTNAP4 ELMOD3 SERF1A SERF1B EDEM2 ECI1 ARPIN-AP3S2 MGAT4A MAP4K2 COL24A1 GGT5 RHOD AEN PDZD7
PROSER3 HSPB6 FMNL1-AS1 IGF1 ATP1A4 FRK OR8B4 ABHD17C OR2T1 P4HA1 OPRPN LINS1 OR52D1 YIPF3 AKAP6 LY6S PTPRG LRRC49 CTSK CDHR3 OXT BMPER TCERG1L ZNF470 ACOT2
GDAP1 CADM2 HSP90AB1 ARHGAP19 TRAPPC4 RPS25 SLC4A11 SHKBP1 SSX7 ATXN7L1 SLC36A2 OVOL2 FAM163B ZBED6 ZC3H11A CD226 HINT3 EIF4EBP3 KRTAP1-4 OR7G3 QTRT2 CPSF4 GPR151 ABCA12 SLC13A3
ASPH TPBG SOS1 OR5BS1 EDC4 MMP10 RBM19 COL8A2 YME1L1 CXCL10 FAM236B SSBP1 RIPOR3 GDI1 SLC13A4 CTTNBP2NL FAIM ZNF765 RNF11 CCDC27 ZNF774 ZNF638 NAXD KIR2DS2 RALGAPA1
PRKAR1A RHOQ NQO2 PSRC1 SEH1L TMEM182 SLC67A2 SASH3 CYP2U1 GOLGA6L10 USP14 RANBP3L TAAR2 CCDC74B CAV2 GPT2 VSNL1 P3H3 AMY1B OR5P3 GATM AFG2B RFPL3 NIPSNAP3B TRMT9B
SUCNR1 GPS1 TMED10 CLCN7 GBP5 GZMA CHST13 ST8SIA5 IL1B GRM1 NECTIN3 ZC3H11C LRIF1 RBM7 OR2Z1 FGFBP2 NPIPB13 LEUTX GPRC5D NDUFS1 AMZ1 RNF128 RPL8 ROPN1L KRTAP20-3
HTR2B REEP2 CLCN3 GASK1B IQCJ IFT81 TMT1B SINHCAF RTN4RL1 FRMPD4 MECP2 SAP30 GID8 FITM2 CREB5 RPS4Y2 MS4A18 SERINC5 XPO1 OR5D13 CASP10 BUB3 FABP12 OR6C74 SLC23A1
FGF7 NKX2-3 PTPN2 FAM177A1 OR10H1 HOXD8 E2F2 RIOX2 TNRC6A ANKRD22 CRIPT PCDH15 TMPRSS11B TMC1 RPS6KA6 CFHR4 ACTN2 DDI1 GIMAP7 ACAD11 CFHR5 FAM174B LCE2B TLR7 MYBPC3
TMEM178A KLLN MLDHR MMAB GPR141 SERPIND1 MX1 NRROS PIGX PRR15L NFU1 PTCD3 PIGN ADAR SNAPC1 MGME1 SNX5 CD84 VPS72 RYBP KRTAP16-1 UCP1 MS4A5 CFB DNAJC25
KRT33B RABL2B MIS18A KCNAB2 TIGD4 MT1M OR5H6 POLG2 FZR1 UCHL1 XIRP2 MT1B MED12 CD163L1 UTP4 IER3IP1 FMO1 MED7 ADM DPRX KCTD11 FIRRM INSL4 APOC1 SCART1
GABRR2 SMIM20 DMRTB1 TMEM126A STIM2 CLRN2 ABCC2 RNF157 GJD2 ART3 RPS29 EIF3C RBM43 TIMP4 PLD5 NAV1 APOL3 UMODL1 IL36R SPNS1 KCNJ2 CSF2RB COPS2 GTPBP10 BTLA
ADHFE1 SAMTOR HMGCR ADGRG4 POF1B SFRP4 PHLDB1 OR52N5 CAPN13 CDH15 ECHDC3 TP53RK LIPN CSRP1 OR4B1 WWC1 PPM1H ANO3 SUPT20HL1 EBF4 KRT3 TAF1D GPRASP1 NUFIP2 TPST1
RBM33-DT LRRC1 MEOX1 LARP1 LTBP4 H2BC15 CHMP1B PATZ1 SLC22A1 SPNS3 ANGPTL1 RPP30 YIPF6 SPG7 LGALS13 CKMT1A CKMT1B PIGF KRTAP1-1 CRYBA4 MTMR9 DCTPP1 NIT2 CYP2C9 MIPEP
RBM10 TBC1D23 MTHFSD GPRASP2 GKN1 PROC IL18 CTHRC1 UGT2A2 QSOX1 TLE3 GLMN PATE2 TRIML1 OR7C1 PNMA6F NDNF RAD54B UAP1 SPINK9 RSAD2 SPSB4 LYPLAL1 CYP21A2 KHDRBS1
FUT4 AFG3L2 KRT24 PIWIL4 DLX2 TMEM95 GARIN1B VMP1 OCM2 SUSD1 A4GNT BEND3 KCNK10 CLCA1 EXOC6 STXBP2 ZNF664 SNCAIP CCDC197 HMGB4 OR10R2 PERP CEACAM21 TAS2R50 TNFSF9
EFNA3 FYRD1 SLC35B1 SYT16 GADD45A KRT72 FAM180A SAA2-SAA4 SAA2 MAPRE3 FEZF2 KLHL3 SETDB2 IRF2 ZNF473 ADH1B PSMD1 HTR3A CSTB UQCC4 B9D2 KCNV2 TMEM156 KRTAP1-5 RNF212B
FCMR APLP2 NOVA1 LPAR6 ZNF417 LIN7C MBOAT4 SIGLEC8 DRD2 RRP1B OR5J2 ZNF138 ZNF506 TLR2 ATP6V1C1 OR6C70 ZRANB1 GPD1L ERLEC1 HAO1 PARS2 ZNF660 BLTP3B CYSLTR2 TBC1D21
MYO1A CLPTM1 TET3 RNASE8 VSX1 BTN3A3 PPP2CB DEFA1B DEFA3 DEFA1 PTPRD METTL5 POLR1F RLIM KRT16 KRTAP4-8 MYH13 RNASE12 CBLN2 ATF7IP2 IL13RA2 RPL18A RPS4Y1 JUN KCNK18
PITRM1 CDCP2 CEP126 LTV1 BRD8 H2AC6 NMUR1 RANBP6 CXCR6 TSPEAR KCNIP4 BARHL2 ST8SIA4 KCTD4 MTERF1 HSBP1 RAB3C SMG6 RALYL TFEC DAB2IP FAM111B TRIOBP CLEC16A RAB43
GABRB3 MGST1 VLDLR KRT10 PSORS1C1 ABCA7 TNRC6B COLEC10 GLRA1 CYBRD1 CFAP57 SCN2A MOB2 GPRC5C ALDH7A1 RERE OR10H2 SEL1L3 SEMA5A ADAM32 GPR180 ARHGEF7 COL21A1 MAPRE2 DIPK2A
CHRNA9 PCP2 SLC9A9 ESX1 PYDC1 RIDA LMBRD1 HEYL CLXN H2BC17 AKR1C2 KRT37 FANCG ZNF484 SETSIP RCC1 TYMS ACE GYS1 KRT79 POTEI MIMS1 RNMT LRRCC1 CDK5R2
SPICP3 DEFB134 DNAH8 RHOF INHBA LGALS3BP GPR61 POTEG ITIH1 SLC39A8 TUBE1 MS4A1 PRELID1 RAB24 GBP6 OAZ3 ALG12 SRPX2 PDIA2 LCT SGCG OR1C1 AAAS MARK3 NPIPA8
PLEKHO1 OR6C6 ROM1 CPA5 CCDC28B TLR1 EOMES CCL18 WFDC2 CLCA4 GLT6D1 FAM86B2 FAM86B1 TOGARAM2 MAP2K7 ZNF287 VCAN GPR142 ZIM2 PEG3 CENATAC PDCL CRISP3 STK26 COPS6
RAD51D FNDC8 ALKBH4 RNF146 NUP35 CDC14A NFKB1 CRYGD ARHGAP9 SYT12 HUNK KLK5 VIL1 SPANXA2 PPP1R1B IFNA2 SPATA46 CHMP4B ZNF490 MRPS18A NDUFAF7 DIDO1 DNAAF4 ETDC IGSF11
SLC10A4 OR1A2 TEX55 ZSCAN29 CLRN1 KRTAP13-2 ADAMTSL4-AS2 TEX19 RSL24D1 ZNF485 POTEC NRSN2 LTBR CPB2 IL6ST-DT TEX54 MYCBPAP TRIB3 PHYHIPL RGPD1 PDK3 RANBP9 NMRK1 RAB4B H1-7
RPL18 ARL17B PHF21A TGFBI HYAL2 HMGCS2 RBMS1 EGFL8 GLRX5 COL19A1 MEP1A SCT CCDC89 NCOR1 OXA1L FEM1C CHD6 TNK2 FMR1NB FHIP1A PEX11G PSMD7 MYOG CDRT15 SCAF8
DPAGT1 SCGN LIPK TLR8 CATSPERQ PSMB5 DCAF13 TMEM254 OR2A1 RHCE BRCA2 POLR1B ABLIM2 SCNN1D MMP1 SH3RF1 CCT5 ATPSCKMT KRTAP12-3 LARP4 SCFD1 CTNNA2 SLC15A2 LMO3 SRD5A3
CRACD ARHGEF2 SNAPC3 CDX4 NLRP2B ZFP14 CHURC1-FNTB OR2C1 SLC25A15 ARPC1A RTF1 PXDNL FOXO4 UXT CA14 SLC2A13 NEGR1 LHFPL3 HEPHL1 KRT31 PPP1R12B CA7 SLC6A14 SNRPG OR10G4
NFKBIL1 POMK PTK6 CCDC61 RASSF9 NAIP OR51F1 TBL1X NDUFAF3 TAS2R8 H2BC5 GPR148 ZBTB16 UBAP1L FGF13 SPPL2A ARSH OR8G5 CDHR5 FRA10AC1 MSMO1 FAAP24 TBC1D15 PAX4 HAL
ADNP2 IL2 UBE2C EFCAB11 RIOK2 CAMK2G SLC39A11 AHSP ARHGAP29 ALG14 AATF CYP4F8 KIAA2013 LTB4R USP17L10 CIDEB PLAC8L1 NLGN4X MRGPRX1 PRR27 LRRC8B TRIM51 CSTF3 SPRR2A OR51Q1
GSG1 P2RY12 LRRC8D INAVA CYP7A1 TAF1A SLC45A1 GTF2E2 TYW2 GOLGA1 SCYGR3 DNAJB6 ARMS2 DDI2 ERI1 ILF2 CA1 SLC6A2 TMEM239 DKC1 KRT77 PCOLCE HSD17B13 RGS1 ADAMTSL4
ARHGEF3 NR2E3 STOML3 ASB15 DNAJB13 GPR21 PPBP ADAP2 TEFM CLRN3 CRYGA OSBP FIGN WDR45 SLC22A24 PPIAL4E ADRA1A LURAP1L CASP14 IGSF10 PPIAP39 FBN2 AGXT HOOK2 CCDC78
HAGHL PHC1 AMIGO3 TWIST1 CFTR SMNDC1 GPAM ZNF93 USP29 MSMP TNIP3 MED10 TSHB TULP2 THG1L MBNL1 MMP9 RDH12 NR3C1 CCDC187 GANC DAZL PTPN5 ALPK2 DCAF4
OR5AC2 PUF60 TASOR2 PLA2G5 DNAH14 ARL8B SUMF2 MORN3 OR52E2 UGT1A6 KHDC3L LPGAT1 GPR65 EIF4A2 OR7C2 OR1J4 CNNM4 ZC3H13 SFT2D1 SLC38A8 APOOL SH3BGRL RHOH FBLN5 HRH4
OPN1MW3 KRT78 CLEC9A RBMX2 TAAR1 ZNF197 MAP2K5-DT MAPK8IP1 SLC25A45 TBCK ZG16B CNOT12 USP8 RASGRP4 NUP58 SSU72L1 SSU72L4 TBC1D14 TMEM191B TRERF1 SPAG16 RNPEPL1 OS9 FEN1 MAP3K12
TMEM101 VTN PROM1 BPIFB4 ABCG1 FCRLB SLPI KRT6C LILRB1 KDM4A BTRC HIP1R NAV2 PTGES2 LRRC56 SAMM50 RBMS3 GSTZ1 POMT2 POTEH HSPA2 NFYB IRF2BPL ASAH2 MTDH
TEX47 PSMB2 BRSK1 OVGP1 ACTR10 OR13D1 KRT36 ARHGAP20 CDCA7L YPEL4 SLC22A2 MGAM KRABD1 WBP4 CITED2 POTEA SETD7 IARS1 ZDHHC3 RNASEH2A FILIP1 SPINK5 ZNF770 GNL3 RBMY1F
RBMY1E RBMY1D RPL7L1 FAM24B DTHD1 NPHP4 SMAD4 ATRX COL4A6 KRT75 TCHHL1 BZW2 SRBD1 RNF7 RFTN2 FSD1L SLC12A9 IFT52 MSANTD3-TMEFF1 BIRC3 SLC25A42 RBM44 MOB1B SNRPN DNA2
FTSJ1 CD200R1 ANKFN1 ZNF107 GLT1D1 GPR135 REG1A PCDHGA5 FFAR3 PIM2 TMEM187 SLC25A32 PPP1R14A IFNA13 PDSS1 CAMKK1 RGS18 STRN3 SARNP CBY1 KLHDC7B ZNF333 ADGRE3 MINDY4 NAT8
SEC11C SPDYE5 SPDYE21 RPS13 GRIA3 ZNF518B SIX6 KIF2B TTC24 RAB41 ANKRD50 PDZRN4 ANKRD37 OARD1 ADO DNMBP PITX1 TRPC6 FAM43A TEX46 NLK PPP1R8 CGNL1 GARRE1 OR7A17
OR2J3 PSTPIP1 KRTAP5-3 MPL ARHGEF19 SLC38A2 TMEM139 PRR11 UBXN11 CD52 GABRR3 PKIG BMP15 CASP1 SLC16A12 BEX2 CARMIL3 OR8H3 DBF4B CD7 PI3 TUBGCP5 ZNF394 LAMTOR2 DHX40
CDCA7 ANKAR ZNF37A BAZ2B CCR8 GLYCTK ARMC12 SCO1 ARMC2 SLC19A1 CLEC2D TAF11L9 TAF11L10 TAF11L8 GABRA1 CHD9NB DHDDS MS4A6E NPL RSU1 BAX CDK5RAP1 PRX SGTA NOA1
POLR2B CCDC88B FAM151A POP5 NRL CNKSR2 USP4 CATSPERE LRRC74A ANGEL1 ARL4C NSFL1C KCNE1 RNASE2 ANKRD40 PRR20E MRPL43 NDUFA2 OSGIN1 GSTM4 DAD1 MRPS23 RTBDN KY EXO1
KRTAP5-4 TMEM169 TSPY10 TDG UQCC6 HSF1 BOP1 LRBA BBS12 GK2 PAX9 OSBPL6 SGK1 CYREN GSPT2 CATSPER3 MITF TTC39C SCIN FCRL4 GFRAL MICU3 LRRC66 STK17A OSBPL10
VAMP3 USP25 LIAS RPL9 CYGB XRCC4 DEPTOR RLN1 RLN2 AJUBA PATL1 SPAG8 ATAD1 RAP2A TECTA BLOC1S2 KPLCE LACRT MED13L PARP1 PFDN4 EDC3 TADA1 MPZ SCN10A
ZYG11B KLHL5 NONO FAM120A FASTKD5 NQO1 MASTL MADD ZNF674 ZC2HC1C DSCAM GNA12 IRF1 KIF4B CRADD TMPRSS12 IL18BP NDC1 NWD1 TMPRSS2 WFDC11 KLHDC8A NUFIP1 GPALPP1 APLN
FRS3 TOMM6 SGK3 MYH8 HSPA12A DCN CLEC20A PRKAB1 KLHDC2 CLDN18 CCKBR NHLRC1 BLCAP TMEM131L F13B MYH10 MAGEA12 DHTKD1 CSAG1 OTC RPGR SPCS1 TENT4B EEF1AKMT3 PIEZO1
FAM91A1 GPD2 QPCT TSEN15 RC3H1 KLF4 POU2AF3 CCDC185 ZC3H12D CDC123 RIBC1 WDR46 ANO2 HBZ APOBEC3D SPACA5B GLIPR1L2 MTFR2 SNX11 MRRF RBM18 PCDHB5 CYP3A4 DBX1 RIOK1
ATP6V1G3 TFAP2D TUBA1B PRSS58 GDPD1 IFIT1B DEFB115 BRIP1 MRPS27 RDH16 CDK5RAP3 INSL5 AMELX NPIPB6 PRPF4 CDC26 BTBD17 NDUFC1 TOX2 RNF111 ZP2 APOBEC3G PKIA TMEM45A CCDC171
SLITRK4 P2RY13 PARP10 SERPINB13 PIP4P1 RADX SMTNL2 ASB2 ADA2 NEB HEXA PTHLH NR0B1 COMP TMEM38A HLA-G TAF7 LACC1 TLL2 SPADH PIK3CG BCL2L2 SLC15A1 ISX MTUS2
ZDHHC9 UBE4A ZNF620 ZNF619 ACTG2 INTS6L YWHAQ ZKSCAN4 NUP188 KLK10 TMEM100 DOLK RPS19 LPCAT4 OR1J2 DMRT2 MS4A4A SNX18 EHBP1L1 RSKR FBXL4 TAF3 MAN2A1 MAP2K6 SNRNP48
GPA33 SLC35A3 KRABD2 PHGDH OLIG1 ZNF471 SLC7A4 MYRIP RBPMS2 ZNF324B FAM237B GOPC CEP295NL PSMG4 TUBB2B RGS4 SNN SMIM42 AAR2 INPP5J AHSG ARHGEF12 PNPLA4 ZNF479 BARHL1
ZNF225 MRPS30 LSM4 TRIM26 ESRP2 UBE2E3 SLC22A17 ONECUT1 OR5H1 LCE3B OR2T35 NME7 BLZF1 CCNG2 AP3S2 CHDH SSC5D GCLC VNN2 AMPD1 PDE2A SELENOP TTC36 BTNL8 THEM4
EGLN2 CARD9 TMPO KIF1A DLX4 TNNI1 SEPSECS SHISAL2B TCERG1 PTGER3 MTCL3 PAPOLB CRYBB2 NRN1 GRAP2 POLA1 KLF9 RAB30 FAHD2B AUNIP PARL ACOT6 TTC38 SH2D5 GPR85
SHOC2 OR8H1 SLCO6A1 TRAPPC6B TTYH1 HEATR9 ZRSR2 MEIS1 OR5M1 CDC42BPA ATP7B XCL1 SNTG1 KIAA1549L TMEM174 CBR4 EVA1A RFXAP KLHL41 COX7C NUDT12 ATXN3L MTOR SSTR1 NKAP
KIF5C FUT9 PPP1R11 NTN1 TSFM WDR36 OR2M2 GAGE10 BIRC2 LITAF SLC38A11 HDX ACD OR51L1 BACE1 SLC26A3 NEU3 SMIM36 ERP27 FUT8 TAS2R13 HMHB1 CHRNB1 NELL2 HMGB3
SPANXN1 IL1RAPL2 LRRC72 JRK GALNT12 SELL SAYSD1 SYNDIG1L PCDH7 RPL39L EML2 SCN4A SMIM23 SLC30A6 SMOX OR14A2 SACK1A SP3 TREM2 METTL23 RPS10 LGMN METTL21C PLPPR5 FCER1A
RPS6KA1 PEX39 COPS3 MYSM1 TOMM22 IFI44 PGA3 PGA4 PGA5 NOD1 ERVFRD-1 PAGE2 OTUB2 SPANXN4 ZNF235 PSMB4 HTATIP2 MKS1 GZMB PRSS48 SFXN3 CNTNAP5 SF3A3 LRR1 WDR3
NPRL3 GAPT SPRY1 TGIF1 NBPF4 NIPSNAP3A PAK1IP1 SDCBP KLF11 GORAB ATP5PO SLC6A7 EXOC3L2 GGTLC2 PRAC2 CFAP69 ERCC4 NOL4 MC4R GPR88 GP5 VANGL1 MRO ATL1 DEFB106A
AADACL4 LRRC37A3 DDX53 CTCF INS-IGF2 INS AKAP14 CREBL2 TLR4 CLVS1 MAN2A2 LONP1 PPARGC1B CATSPERD SERPINA1 BCL2L15 DRD5 HSF5 MTHFR GJC2 ASMTL MRAP2 JHY EXTL3 ADD2
EIF3J TSLIG3B SOWAHD UGT2B7 GHR OR3A3 LNX2 HMBS ASCL3 NRAS KRTAP3-3 SCGB1D1 PABPC4L BFSP1 IFIT5 DSTN PRXL2C BRD7 LTBP1 UTY OMG POLR2D ZNG1C RDM1 LIG4
NLRP6 CPT1A CRBN ABHD13 CCDC136 GABRA5 CDK1 CSNK1G1 CDS2 OR10AD1 DNAH10 FANCB SLITRK3 CTIF MOSPD2 TCIM SMARCA2 COMMD5 ATP13A5 PGAM4 TG PLAT STXBP3 APOBR B3GALT1
MPZL3 SLC30A10 HMX2 ICE1 IL1RAPL1 IL15 OR6K2 USP17L2 USP17L7 SPMIP2 PAGE5 NIP7 CLMP FJX1 TGFB2 LRCH2 DAW1 KRTAP19-4 KRT1 RGPD6 IL3 FASN SERP2 ENTPD1 OR10D3
CAB39L RUSF1 RUSC1 AKR1B10 NOXRED1 HECA MYH4 MOSMO IL12A BMP5 ZNF717 MPV17 KRT80 SCNN1A DCLK2 FBXO33 PROX1 RETREG3 SMTN NEUROD6 ASB10 BNIP2 GCNT7 PNLIP RETSAT
FRY MAP3K3 PGAM2 H2BC12 H2AC12 CNGA1 KRR1 PCSK5 BABAM1 WFDC10A KDM5C TMEM198 MYO5A CSPG5 ZKSCAN1 OR8K1 STK11IP DPP3 HYCC1 CPA2 TCN2 SS18L2 DEF8 PES1 MSGN1
KRTAP1-3 GSTA5 DEFB113 LANCL3 MARVELD2 PRDM8 ZFAND5 ZSCAN5B KLHL36 ZNF862 RPS10-NUDT3 NEDD9 VRK3 ENTPD6 ATAD5 DEFB118 DGKG B3GALT5 ZFP37 EMCN ZNF157 ATP1B2 DEFB103B MPZL1 GH1
TAS2R42 SNAI1 LYSMD1 DPP9 ADGRG5 FAM90A17 FAM90A16 FAM90A9 FAM90A15 FAM90A20 FAM90A5 FAM90A13 FAM90A8 FAM90A18 FAM90A14 FAM90A3 CDHR1 ECE1 BMP6 EFHB NBPF15 SLCO1B1 UQCC2 ACBD5 ACOD1
CR1 CSMD1 NMNAT3 CTRC AZGP1 PRDM7 MRPS18B SLC46A1 OR5AL1 SIVA1 BCL11B MAPK6 G3BP2 TMEM273 HMCES ZHX1 SPC25 TSPAN7 TAS2R38 GABRR1 APLP1 INO80D SPEM1 GNG14 HLA-B
LY6G5B GORASP2 NCKAP1L THUMPD3 INSL6 INPP5F SEC23B PCDHA9 BAG4 LSM1 IVD STRN4 EPYC UBLCP1 STARD8 FAM221A OGFR DIRAS2 MSI2 CTRL TPD52L3 GLYATL2 CCDC154 CENPH CACNA1F
ARMC5 KBTBD2 GNPAT ARMC10 FSAF1 DDIAS MAGEB6B LAIR1 RNFT1 PTGFR ATP1B3 COX6A1 STX5 SULT4A1 CFAP276 AMER2 ENTHD1 USP2 GREM1 LYPLA1 MCTS2 MAB21L1 SULT1C4 ISM1 EDA
TSPAN11 BOLA1 ZNF174 ZSCAN32 H2AC21 RFX8 ZMYND11 MTRFR SUSD2 LDAF1 SLC36A1 FTCDNL1 CSTA LRRC40 LYSMD3 PTGDR ADGRV1 ANKRD11 BEST1 TDO2 SPACA7 TRIM13 CDC50A IFFO2 PDSS2
TGFBR1 REG3G GRB2 HLA-A ANKRD36 S100A6 TNRC6C POGLUT3 CCDC54 PTP4A1 TMEM125 SAP18 GDF3 UBR4 DCUN1D5 CSRP3 ACOT9 OAS2 GPR87 CMTM8 CCDC28A TMEM244 CATSPER1 UBXN8 ASIC3
FKBP5 CBY3 RFNG PDCD5 RNF139 ZNF614 KRT28 PDPN HCRT LPAR2 ZNF608 MRNIP PRSS2 MYO16 TRPV5 OR6T1 GTF2IRD1 TBK1 OAS1 IFI35 RPL5 TERF1 SPATA22 KRT27 LDHAL6B
PPIB MLIP SLTM GLYR1 SPATA24 UBN1 ZNG1F AHR FARS2 GJD3 PLPPR2 OR13C4 SLC23A3 TNNI3 SLF2 DHRS3 KIF20B KRTAP10-11 KPRP ZNF526 KARS1 UBXN10 UTP14C WRNIP1 POFUT4
GJC3 TNR RPS6KA4 ASB12 HUWE1 CALR3 LCE6A ZKSCAN5 ZC4H2 NAE1 REPIN1 ATP11C BAZ1B PPP1R3B S100A7A AKAP17A LINC02893 CNTN3 AMOT SYCE1 FGF12 OSBPL11 LGI3 PNKD SFTPC
ZNF326 ALKBH6 SPMIP10 SLC37A1 ALKBH2 KANSL1 TATDN3 MYF5 PHLPP2 SPTLC2 PRPF19 LGI1 SMOC2 ZNF132 KIF20A ZNF226 TEX9 RAB38 HSPA6 PHF1 FLT3LG GLO1 SCGB1D2 LCN2 NXF3
PAK4 NBPF6 MAML2 KIF3C G6PC2 CLEC5A GZMH TASL AKAIN1 QTMAN PCNA CDH17 TRIM6-TRIM34 IL2RB MOAP1 GFOD2 PCDHGA10 LYSET HEATR4 TAS2R30 KRT222 UBE2NL TBR1 CCR9 SLC25A2
CNIH1 SLX4IP MIA3 NPIPA5 AP1G1 PRR23D2 NLRC4 ARRDC2 ESCO2 FOXN1 NBAS KRTAP5-10 TMPRSS4 APOBEC3H VAV1 CENPE GPX3 ANKMY2 TMEM109 S100A7 ECT2 CLIP4 DACT2 UFM1 CASC3
PRR29 AIG1 ZNF511 CDH19 PCTP DES TCEAL7 CRIP2 CRTC3 POP7 RPN2 PRKAR2A ASXL2 DHRS7C CACNA1S RUVBL2 ZDHHC7 MTMR10 PLA2G4F NFX1 TRPV6 HAPLN1 ALDOB MSTN DSCAML1
